# serotonin neuron

Organism: Drosophila melanogaster
Source: FlyBase phenotype annotations (phenotypic class, or the anatomical structure affected)

Genes whose perturbation gives this phenotype (3):
- eg (eagle): eg<Mz360> PMID:14973268
- robo2 (roundabout 2): robo2<X123> PMID:14973268
- numb (numb): numb<1> PMID:12874131
